Organism: Homo sapiens
Source: ChEA3, Enrichr query co-occurrence library
Content: the 300 genes that most often appear with the factor in gene lists submitted for enrichment analysis

Co-occurring genes (299):
EGR1, ZNF780A, NCOA3, LCOR, PDPK1, ZNF91, ZFP14, ZNF594, ZNF493, COLEC11, MDM4, ZNF234, ZNF440, ATM, POPDC1, KLHL24, ZNF546, ZNF302, EFNA2, ARRDC3, ZNF260, BRWD1, ZNF107, LRIG1, CHD6,
GNPDA1, ZNF292, ZNF37A, ZNF268, N4BP2L2, PXDN, ZNF33B, KNL1, TET2, PHC3, ZNF248, HHAT, AURKB, PIK3R1, ZNF573, SLC7A11, TIA1, HOOK3, IL6ST, TP53INP1, ZNF253, SLC26A2, CDKN2AIP, PGAP1, SESN3,
ZNF737, BLTP1, LPP, PIGU, HOOK2, TNRC6B, ZNF226, ZNF708, ZNF83, DMTF1, BHLHE40, BAZ2B, NFAT5, TMOD2, LUC7L3, ZNF224, UBN2, PNISR, VPS13C, OGT, ZNF160, KLF12, MELTF, CREBRF, CTDSP2,
SMG1, ZNF566, ZNF480, ZNF117, ZKSCAN1, ZNF471, UTRN, APAF1, CBX5, ZNF320, NAPEPLD, ZNF189, ZNF518A, BBS10, ZFP30, TRPS1, CCNT2, ZNF585B, ZNF506, ZNF141, ZNF772, ZMYM2, BMPR2, MDM2, ZNF397,
ID1, CHD9, SRCAP, RICTOR, BBX, SOS1, ZNF441, HNRNPU, PBX1, TTC14, SLFN5, FOS, RNF213, ZNF551, DST, NFIA, RIGI, SEMA3C, FGFR1, DDIT4, ZNF12, MGAM, FZD9, ZNF605, ZNF680,
ZMAT3, ANKRD26, ZFP90, ELK4, DDX60, ATXN1, DDX17, ZNF227, ZNF507, ZNF254, ZNF235, ZFP62, CCDC14, PARP14, RFX3, ZNF678, ZNF266, AKAP9, NIPBL, INSL6, JMJD1C, ARHGAP5, ANKRD12, FEM1C, WSB1,
ITGB8, SLC4A7, ZNF567, FAM135A, CHD2, RORA, CELSR1, FAM13B, ZNF33A, POLI, THBS1, PRKCSH, XRN1, NRIP1, ZC3H6, PHIP, PGF, SENP7, PREPL, ZNF136, MKLN1, ATRX, LNPEP, SMCHD1, ZNF675,
IKZF2, POLR1B, MBNL1, NFIB, NKTR, SOX4, PPARA, ZNF420, ZNF626, ZNF776, LIFR, GDF15, CPA4, IGF1R, ZNF252P, ZNF429, ZNF221, ZNF345, ZNF43, BCL2, LPAR1, CDK6, XIAP, BCLAF1, MED13,
AKAP11, ZNF84, DDR2, DENND1B, MACF1, KRCC1, MRPL36, ARHGAP42, ZNF283, N4BP2, AHNAK, PCMTD1, NBEA, DUSP4, ANK3, EEA1, TCF7L2, PTP4A3, GPCPD1, SAMD9L, POLR1G, PIK3C2A, MBD1, DPYSL2, ZKSCAN8,
ZNF701, SYTL2, NCOA7, PBRM1, ZNF180, DMXL1, NIBAN1, RLIM, ERBIN, ITGA2, KMT2A, ZNF606, ZNF264, ZNF621, ZNF417, ATOSA, ZNF844, INO80D, ZMYM1, LRP6, PKN1, MKI67, MBTD1, NIN, SLC38A2,
MRTFB, YOD1, QSER1, ATP8A1, TEAD1, MTX3, ENC1, SPAST, ZNF791, VPS13B, TRPM7, FRYL, DENND5B, TMEM106B, LYRM7, ROCK2, PDE4D, PRP4K, SMIM29, VPS13A, IFIT3, ZNF445, ZNF81, VSIG2, RBM12B,
PGM2L1, ARID5B, SATB1, ZNF585A, RESF1, ZNF181, PPIP5K2, PHF3, MGAT4A, SERPINB8, GTPBP10, TCP11L2, FAABTP, TRIP11, EIF2AK2, ZNF609, EDEM3, TRDMT1, HOOK1, CLSPN, CREBZF, PSD3, TSC22D3, ZFC3H1

Transcription factor: ZNF780B (zinc finger protein 780B)
